DUODENUM
Homo sapiens, Enrichr library TISSUES Curated 2025

Set type: genes or proteins expressed in a tissue or cell type
Resource: https://tissues.jensenlab.org/Search

Genes (133):
- VPS16 (VPS16 core subunit of CORVET and HOPS complexes)
- GON4L (gon-4 like)
- BMP4 (bone morphogenetic protein 4)
- SLC2A3 (solute carrier family 2 member 3)
- USH1C (USH1 protein network component harmonin)
- PDCD7 (programmed cell death 7)
- SLC71A1 (solute carrier family 71 member 1)
- CHD8 (chromodomain helicase DNA binding protein 8)
- OVCA2 (OVCA2 serine hydrolase domain containing)
- STX3 (syntaxin 3)
- RNF121 (ring finger protein 121)
- RHEBL1 (RHEB like 1)
- BAIAP2 (BAR/IMD domain containing adaptor protein 2)
- REXO1 (RNA exonuclease 1 homolog)
- DNA2 (DNA replication helicase/nuclease 2)
- ZCCHC8 (zinc finger CCHC-type containing 8)
- IFI27L1 (interferon alpha inducible protein 27 like 1)
- NLGN1 (neuroligin 1)
- HOOK3 (hook microtubule tethering protein 3)
- CUX1 (cut like homeobox 1)
- TGFB1 (transforming growth factor beta 1)
- NELL2 (neural EGFL like 2)
- PAQR7 (progestin and adipoQ receptor family member 7)
- CASC3 (CASC3 exon junction complex subunit)
- MAGEA4 (MAGE family member A4)
- ABCE1 (ATP binding cassette subfamily E member 1)
- KIF24 (kinesin family member 24)
- SLC39A3 (solute carrier family 39 member 3)
- SUGP2 (SURP and G-patch domain containing 2)
- BRAT1 (BRCA1 associated ATM activator 1)
- CCSAP (centriole, cilia and spindle associated protein)
- EFNA3 (ephrin A3)
- RRP7A (ribosomal RNA processing 7 homolog A)
- DST (dystonin)
- NSUN4 (NOP2/Sun RNA methyltransferase 4)
- TMEM143 (transmembrane protein 143)
- ERLIN2 (ER lipid raft associated 2)
- SPG7 (SPG7 matrix AAA peptidase subunit, paraplegin)
- GRID1 (glutamate ionotropic receptor delta type subunit 1)
- ZNF573 (zinc finger protein 573)
- ZNF507 (zinc finger protein 507)
- HELQ (helicase, POLQ like)
- KLHL15 (kelch like family member 15)
- FAM3C (FAM3 metabolism regulating signaling molecule C)
- MTERF4 (mitochondrial transcription termination factor 4)
- ABT1 (activator of basal transcription 1)
- P4HTM (prolyl 4-hydroxylase, transmembrane)
- ILF3 (interleukin enhancer binding factor 3)
- KANSL3 (KAT8 regulatory NSL complex subunit 3)
- RECQL5 (RecQ like helicase 5)
- PNPLA6 (patatin like domain 6, lysophospholipase)
- NRG1 (neuregulin 1)
- EDC4 (enhancer of mRNA decapping 4)
- CDC23 (cell division cycle 23)
- ACD (ACD shelterin complex subunit and telomerase recruitment factor)
- PPP1R37 (protein phosphatase 1 regulatory subunit 37)
- ZNF248 (zinc finger protein 248)
- MOCS2 (molybdenum cofactor synthesis 2)
- WDFY3 (WD repeat and FYVE domain containing 3)
- PDSS1 (decaprenyl diphosphate synthase subunit 1)
- SMR3B (submaxillary gland androgen regulated protein 3B)
- PHF5A (PHD finger protein 5A)
- MRPL11 (mitochondrial ribosomal protein L11)
- P3H1 (prolyl 3-hydroxylase 1)
- RNF32 (ring finger protein 32)
- BOD1L1 (biorientation of chromosomes in cell division 1 like 1)
- KIAA1549 (KIAA1549)
- PITPNM1 (phosphatidylinositol transfer protein membrane associated 1)
- ZFR (zinc finger RNA binding protein)
- CHCHD1 (coiled-coil-helix-coiled-coil-helix domain containing 1)
- SBF2 (SET binding factor 2)
- SLC38A6 (solute carrier family 38 member 6)
- GFM1 (G elongation factor mitochondrial 1)
- ZNF644 (zinc finger protein 644)
- TUBA1C (tubulin alpha 1c)
- ARB2A (ARB2 cotranscriptional regulator A)
- KERA (keratocan)
- SMARCC2 (SWI/SNF related BAF chromatin remodeling complex subunit C2)
- TMPRSS15 (transmembrane serine protease 15)
- EEF1A2 (eukaryotic translation elongation factor 1 alpha 2)
- CERS6 (ceramide synthase 6)
- FLVCR1 (FLVCR choline and heme transporter 1)
- ST7L (suppression of tumorigenicity 7 like)
- ZSCAN9 (zinc finger and SCAN domain containing 9)
- TET3 (tet methylcytosine dioxygenase 3)
- DHRSX (dehydrogenase/reductase X-linked)
- STT3A (STT3 oligosaccharyltransferase complex catalytic subunit A)
- TBC1D2B (TBC1 domain family member 2B)
- DUSP3 (dual specificity phosphatase 3)
- SETD2 (SET domain containing 2, histone lysine methyltransferase)
- ADAT2 (adenosine deaminase tRNA specific 2)
- HAUS6 (HAUS augmin like complex subunit 6)
- EPRS1 (glutamyl-prolyl-tRNA synthetase 1)
- CBR4 (carbonyl reductase 4)
- IER2 (immediate early response 2)
- CAB39 (calcium binding protein 39)
- MYL6 (myosin light chain 6)
- MREG (melanoregulin)
- NUFIP1 (nuclear FMR1 interacting protein 1)
- ARHGEF10 (Rho guanine nucleotide exchange factor 10)
- TMX1 (thioredoxin related transmembrane protein 1)
- DLX2 (distal-less homeobox 2)
- MAMDC2 (MAM domain containing 2)
- FBXL19 (F-box and leucine rich repeat protein 19)
- ETF1 (eukaryotic translation termination factor 1)
- PPP1R11 (protein phosphatase 1 regulatory inhibitor subunit 11)
- TDP2 (tyrosyl-DNA phosphodiesterase 2)
- GUCA2A (guanylate cyclase activator 2A)
- ZUP1 (zinc finger containing ubiquitin peptidase 1)
- LSG1 (large 60S subunit nuclear export GTPase 1)
- GAA (alpha glucosidase)
- ZNF33B (zinc finger protein 33B)
- NOB1 (NIN1 (RPN12) binding protein 1 homolog)
- CDK5RAP1 (CDK5RAP1 mitochondrial tRNA methylthiotransferase)
- DHX37 (DEAH-box helicase 37)
- NRF1 (nuclear respiratory factor 1)
- SLC26A6 (solute carrier family 26 member 6)
- UVSSA (UV stimulated scaffold protein A)
- CHST15 (carbohydrate sulfotransferase 15)
- TMEM183A (transmembrane protein 183A)
- COLGALT2 (collagen beta(1-O)galactosyltransferase 2)
- DIO3 (iodothyronine deiodinase 3)
- HACD3 (3-hydroxyacyl-CoA dehydratase 3)
- ENDOV (endonuclease V)
- TAF2 (TATA-box binding protein associated factor 2)
- LRP12 (LDL receptor related protein 12)
- GPX3 (glutathione peroxidase 3)
- SLC39A9 (solute carrier family 39 member 9)
- ZDHHC7 (zDHHC palmitoyltransferase 7)
- PIGO (phosphatidylinositol glycan anchor biosynthesis class O)
- ANKRD9 (ankyrin repeat domain 9)
- MFSD1 (major facilitator superfamily domain containing 1)
- ZDHHC2 (zDHHC palmitoyltransferase 2)
